# L-fucose metabolic process

Organism: Canis lupus familiaris
Source: Gene Ontology annotations
Aspect: biological process
Evidence codes: IEA electronic annotation

The chemical reactions and pathways involving L-fucose, 6-deoxy-L-galactose, a sugar that occurs in fucans, a class of polysaccharides in seaweeds, especially Fucus species, and in the cell wall matrix of higher plants.

Genes annotated directly (1):
- FPGT (fucose-1-phosphate guanylyltransferase): involved in, IEA

Identifier: GO:0042354
Synonyms: L-fucose metabolism
Parent terms: is a fucose metabolic process
